Disease: chromosome 5q deletion syndrome
Species: Rattus norvegicus
Database: Rat Genome Database disease ontology annotations
Description: A chromosomal deletion syndrome characterized by severe macrocytic anemia erythroid hypoplasia in the bone marrow, hypolobated micromegakaryocytes and that has material basis in somatic deletion of 1 allele of the RPS14, MIR145, MIR146A and/or DDX41 genes on chromosome 5q.
Identifier: DOID:0090016
Synonyms: 5q deletion syndrome; 5q- syndrome; 5q- syndrome, refractory macrocytic anemia due to 5q deletion; MYELODYSPLASTIC SYNDROME ASSOCIATED WITH ISOLATED DEL(5Q); myelodysplastic syndrome associated with isolated del(5q) chromosome abnormality
Parent terms: is a chromosomal deletion syndrome; is a macrocytic anemia
Evidence codes: ISO sequence orthology

Genes annotated directly (2):
- Rps14 (ribosomal protein S14): ISO from CTD; ISO from OMIM
- Klf1 (KLF transcription factor 1): ISO PMID:22965552
